Organism: Homo sapiens
Source: miEAA, miRTarBase mature

microRNAs (18):
- hsa-miR-1227-3p
- hsa-miR-129-5p
- hsa-miR-208a-5p
- hsa-miR-208b-5p
- hsa-miR-26b-5p
- hsa-miR-3149
- hsa-miR-3665
- hsa-miR-3674
- hsa-miR-4464
- hsa-miR-4662a-5p
- hsa-miR-4701-5p
- hsa-miR-4715-3p
- hsa-miR-4748
- hsa-miR-500b-3p
- hsa-miR-5087
- hsa-miR-657
- hsa-miR-6867-5p
- hsa-miR-92a-3p

microRNA set: SLC2A6
